GO term: exit from mitosis
Species: Bos taurus
Database: Gene Ontology annotations
Description: The cell cycle transition where a cell leaves M phase and enters a new G1 phase. M phase is the part of the mitotic cell cycle during which mitosis and cytokinesis take place.
Identifier: GO:0010458
Synonyms: exit from mitotic division; mitotic exit
Parent terms: is a mitotic cell cycle phase transition; part of mitotic nuclear division
Aspect: biological process
Evidence codes: IEA electronic annotation; ISS sequence or structural similarity

Genes annotated directly (5):
- SPAST (spastin): involved in, ISS; IEA
- CTDP1 (CTD phosphatase subunit 1): involved in, IEA
- UBE2C (ubiquitin conjugating enzyme E2 C): involved in, ISS
- EPS8 (EGFR pathway substrate 8, signaling adaptor): involved in, IEA
- UBE2S (ubiquitin conjugating enzyme E2 S): involved in, ISS; IEA
